microRNA set: negative regulation of insulin secretion (GO:0046676)
Species: Mus musculus
Database: miEAA, GO Annotations indirect mature

microRNAs (111):
- mmu-miR-9-5p
- mmu-miR-1264-3p
- mmu-miR-129-2-3p
- mmu-miR-742-3p
- mmu-miR-290a-5p
- mmu-miR-486a-5p
- mmu-miR-139-5p
- mmu-miR-3076-5p
- mmu-miR-466f-3p
- mmu-miR-149-5p
- mmu-miR-1197-3p
- mmu-miR-500-3p
- mmu-miR-669b-5p
- mmu-miR-466h-5p
- mmu-miR-3102-5p
- mmu-miR-1897-5p
- mmu-miR-466n-3p
- mmu-miR-703
- mmu-miR-17-5p
- mmu-miR-466m-3p
- mmu-miR-363-5p
- mmu-miR-27a-3p
- mmu-miR-466o-3p
- mmu-miR-667-3p
- mmu-miR-501-5p
- mmu-miR-22-3p
- mmu-miR-410-3p
- mmu-miR-804
- mmu-miR-1188-5p
- mmu-miR-181a-5p
- mmu-miR-466m-5p
- mmu-miR-467f
- mmu-miR-292a-5p
- mmu-miR-204-5p
- mmu-miR-362-3p
- mmu-miR-344e-3p
- mmu-miR-129-5p
- mmu-miR-669c-3p
- mmu-miR-211-5p
- mmu-miR-362-5p
- mmu-miR-329-3p
- mmu-miR-26a-5p
- mmu-miR-1192
- mmu-miR-340-5p
- mmu-miR-27a-5p
- mmu-miR-546
- mmu-miR-421-3p
- mmu-miR-29b-3p
- mmu-miR-466i-3p
- mmu-miR-3968
- mmu-miR-124-3p
- mmu-miR-344d-3p
- mmu-miR-19b-3p
- mmu-miR-335-3p
- mmu-miR-3089-5p
- mmu-miR-126a-3p
- mmu-miR-30e-5p
- mmu-miR-499-5p
- mmu-miR-145a-5p
- mmu-miR-343
- mmu-miR-466j
- mmu-miR-669m-5p
- mmu-miR-301b-3p
- mmu-miR-134-5p
- mmu-miR-709
- mmu-miR-3093-5p
- mmu-miR-466n-5p
- mmu-miR-694
- mmu-miR-466l-5p
- mmu-miR-223-3p
- mmu-miR-29a-3p
- mmu-miR-493-3p
- mmu-miR-495-3p
- mmu-miR-3110-3p
- mmu-miR-7b-5p
- mmu-miR-324-3p
- mmu-miR-3065-5p
- mmu-miR-5135
- mmu-miR-1195
- mmu-miR-1933-3p
- mmu-miR-666-3p
- mmu-miR-590-3p
- mmu-miR-3470b
- mmu-let-7b-5p
- mmu-miR-466l-3p
- mmu-miR-194-5p
- mmu-miR-3964
- mmu-miR-221-3p
- mmu-miR-758-3p
- mmu-miR-1954
- mmu-miR-20a-5p
- mmu-miR-466i-5p
- mmu-miR-466k
- mmu-miR-425-5p
- mmu-miR-3085-3p
- mmu-miR-466d-5p
- mmu-miR-337-3p
- mmu-miR-181c-3p
- mmu-miR-3074-2-3p
- mmu-miR-342-3p
- mmu-miR-298-5p
- mmu-miR-3099-3p
- mmu-miR-466q
- mmu-miR-129-1-3p
- mmu-miR-681
- mmu-miR-3087-3p
- mmu-miR-501-3p
- mmu-miR-503-5p
- mmu-miR-873a-5p
- mmu-miR-3064-5p
- mmu-miR-541-5p
